Disease: central nervous system vasculitis
Species: Rattus norvegicus
Database: Rat Genome Database disease ontology annotations
Description: A vasculitis that is characterized by inflammation of blood vessel walls in the brain or spine.
Identifier: DOID:525
Synonyms: central nervous system angiitis; cerebral angiitis; cerebral vasculitis; CNS Vasculitis; granulomatous arteritis; postzoster arteritis
Parent terms: is a autoimmune disease of the nervous system; is a cerebrovascular disease; is a vasculitis
Child terms with annotated genes: temporal arteritis (23); Lupus Vasculitis, Central Nervous System (4)
Evidence codes: ISO sequence orthology

Genes annotated directly (2):
- Pkd2 (polycystin 2, transient receptor potential cation channel): ISO from ClinVar PMID:25741868
- RT1-CE16 (RT1 class I, locus CE16): susceptibility, ISO PMID:28734234

Further genes annotated to more specific terms (26):
- Ccl2 (C-C motif chemokine ligand 2)
- Chi3l1 (chitinase 3 like 1)
- Crp (C-reactive protein)
- Csf2 (colony stimulating factor 2)
- Dll1 (delta like canonical Notch ligand 1)
- Eln (elastin)
- Fbn1 (fibrillin 1)
- Fcgr2a (Fc gamma receptor 2A)
- Fcgr3a (Fc gamma receptor 3A)
- Ifng (interferon gamma)
- Il17a (interleukin 17A)
- Il18 (interleukin 18)
- Il21r (interleukin 21 receptor)
- Il4 (interleukin 4)
- Ina (internexin neuronal intermediate filament protein, alpha)
- Itgam (integrin subunit alpha M)
- Jag1 (jagged canonical Notch ligand 1)
- Mbl2 (mannose binding lectin 2)
- Mfge8 (milk fat globule EGF and factor V/VIII domain containing)
- Mmp2 (matrix metallopeptidase 2)
- Mmp9 (matrix metallopeptidase 9)
- Myh11 (myosin heavy chain 11)
- Ptpn22 (protein tyrosine phosphatase, non-receptor type 22)
- RT1-Db1 (RT1 class II, locus Db1)
- Selp (selectin P)
- Tlr4 (toll-like receptor 4)
